microRNA set: negative regulation of autophagosome assembly (GO:1902902)
Species: Homo sapiens
Database: miEAA, GO Annotations indirect mature

microRNAs (174):
hsa-let-7a-5p hsa-let-7b-5p hsa-let-7c-5p hsa-let-7d-5p hsa-let-7e-3p hsa-let-7e-5p hsa-let-7f-5p hsa-let-7g-5p hsa-let-7i-5p hsa-miR-106b-5p hsa-miR-122-5p hsa-miR-1233-5p hsa-miR-124-3p hsa-miR-1293 hsa-miR-130b-3p hsa-miR-140-5p hsa-miR-149-5p hsa-miR-155-5p hsa-miR-15a-5p hsa-miR-15b-5p hsa-miR-16-5p hsa-miR-17-5p hsa-miR-181a-2-3p hsa-miR-181a-5p hsa-miR-181b-5p
hsa-miR-181c-5p hsa-miR-181d-5p hsa-miR-186-5p hsa-miR-193b-5p hsa-miR-195-5p hsa-miR-196a-5p hsa-miR-196b-5p hsa-miR-197-3p hsa-miR-1973 hsa-miR-19b-3p hsa-miR-205-5p hsa-miR-20a-5p hsa-miR-20b-5p hsa-miR-2467-3p hsa-miR-27a-3p hsa-miR-27b-3p hsa-miR-299-3p hsa-miR-302a-5p hsa-miR-30a-3p hsa-miR-30d-3p hsa-miR-30e-3p hsa-miR-31-3p hsa-miR-3130-5p hsa-miR-3135b hsa-miR-3136-5p
hsa-miR-3170 hsa-miR-3179 hsa-miR-3187-3p hsa-miR-329-5p hsa-miR-331-3p hsa-miR-335-5p hsa-miR-340-5p hsa-miR-3606-5p hsa-miR-3616-5p hsa-miR-363-5p hsa-miR-3663-5p hsa-miR-3678-3p hsa-miR-3682-5p hsa-miR-3692-3p hsa-miR-424-5p hsa-miR-4277 hsa-miR-4282 hsa-miR-4300 hsa-miR-4433a-5p hsa-miR-4433b-5p hsa-miR-4435 hsa-miR-4436b-5p hsa-miR-4439 hsa-miR-4458 hsa-miR-4464
hsa-miR-4468 hsa-miR-4477a hsa-miR-4482-5p hsa-miR-4483 hsa-miR-4487 hsa-miR-4491 hsa-miR-4500 hsa-miR-4505 hsa-miR-4640-5p hsa-miR-4657 hsa-miR-4684-3p hsa-miR-4693-3p hsa-miR-4701-5p hsa-miR-4707-5p hsa-miR-4716-5p hsa-miR-4726-5p hsa-miR-4748 hsa-miR-4755-3p hsa-miR-4757-5p hsa-miR-4781-3p hsa-miR-4795-5p hsa-miR-484 hsa-miR-497-5p hsa-miR-504-3p hsa-miR-515-5p
hsa-miR-5189-3p hsa-miR-518a-5p hsa-miR-5193 hsa-miR-519d-3p hsa-miR-519d-5p hsa-miR-519e-5p hsa-miR-527 hsa-miR-548aw hsa-miR-548s hsa-miR-5586-3p hsa-miR-5587-3p hsa-miR-5591-5p hsa-miR-5695 hsa-miR-573 hsa-miR-574-5p hsa-miR-5787 hsa-miR-582-3p hsa-miR-582-5p hsa-miR-584-3p hsa-miR-588 hsa-miR-591 hsa-miR-6073 hsa-miR-6090 hsa-miR-6131 hsa-miR-615-3p
hsa-miR-626 hsa-miR-634 hsa-miR-644a hsa-miR-6502-3p hsa-miR-6508-3p hsa-miR-6509-3p hsa-miR-6512-3p hsa-miR-656-5p hsa-miR-660-3p hsa-miR-663b hsa-miR-6720-5p hsa-miR-6726-5p hsa-miR-6744-3p hsa-miR-6745 hsa-miR-6747-3p hsa-miR-6748-5p hsa-miR-6752-3p hsa-miR-6756-5p hsa-miR-6759-5p hsa-miR-6763-3p hsa-miR-6766-5p hsa-miR-6778-3p hsa-miR-6778-5p hsa-miR-6791-3p hsa-miR-6793-5p
hsa-miR-6801-3p hsa-miR-6810-3p hsa-miR-6814-5p hsa-miR-6827-5p hsa-miR-6829-3p hsa-miR-6836-3p hsa-miR-6838-5p hsa-miR-6843-3p hsa-miR-6848-3p hsa-miR-6849-3p hsa-miR-6855-5p hsa-miR-6864-5p hsa-miR-6870-3p hsa-miR-6876-3p hsa-miR-6878-3p hsa-miR-6890-5p hsa-miR-7108-5p hsa-miR-7515 hsa-miR-8081 hsa-miR-920 hsa-miR-92b-3p hsa-miR-93-5p hsa-miR-943 hsa-miR-98-5p
